Organism: Homo sapiens
Source: Harmonizome dataset DISEASES Text-mining Gene-Disease Association Evidence Scores
Set type: disease
Association: gene-disease associations from automated text-mining of biomedical literature
Measurement: association by text-mining

Genes (273):
ELANE, CXCL8, TNF, ALB, C5AR1, SFTPB, IL1B, MPO, IL6, SFTPD, F3, PLA2G1B, ICAM1, FGF7, TF, SERPINC1, ITGAM, SERPINE1, MED27, THBD, PLA2G10, PLA2G2A, SFTPC, CRP, ACE2,
SOD2, ACE, SELL, AKR7A3, PLG, IL10, ANK1, XKR3, TFPI, AGER, RDH11, SERPINA1, AQP1, HMGB1, CSAD, PCLAF, FN1, HABP2, CCL2, ANGPT2, CTSG, HMOX1, PLAT, MIF, DECR1,
CAT, SELP, F2, SCGB1A1, SELE, NOS2, OR1A1, GSN, MUC1, IL36B, CXCR2, VWF, TLR4, POPDC3, CXCL10, IL1RN, KNG1, CDH5, MMP9, TAF1, NFKBIA, SERPINF2, VCAM1, IL1A, MAPK14,
MED26, LRSAM1, ANGPT1, TNFRSF1A, REXO2, CXCR1, KIN, IFT81, NOS3, KLKB1, MMP2, UBQLN3, CXCL5, CASP3, F7, C4A, CSF2, ARSD, PLA2G4D, CSF3, NR3C1, NAMPT, CD4, ADI1, FASLG,
PLA2G7, HSPA4, SLC9A2, VTA1, SFTPA1, PPCS, TFCP2, NOX1, USP33, NETO2, FTL, OSCAR, PIK3C2A, F12, AQP5, GOT2, GOT1, TSPO, PI3, KRT75, DNAH8, CXCL2, NFKBIB, HBA2, C1S,
SLC9A5, FTH1, LTA, EDN1, NPR1, GUCY2C, SERPING1, CXCL1, TIMP1, C5, SLC9A9, TGFB1, LTF, PPBP, AZU1, SLC6A11, ESAM, MLX, VEGFA, SLC5A4, CCL3, EPHX2, PLAU, SFTPA2, RNF34,
LBP, FCGR2A, HSP90AA1, GUSB, B3GNT3, MYLK, GC, PCYT1B, SERPINB2, PPP6R3, F8, KLK15, SLC12A1, TREM1, CP, ACO2, PPAN, GZMA, ARHGAP24, ESM1, ZC3H12D, UST, WAPL, BCL3, ARHGAP21,
MBOAT2, PLA2G4A, CYGB, GPR162, SLC9A6, CDKN2A, ITGAL, S100A12, NPPA, S1PR3, RAB10, PLA2G4C, UBN1, SOD3, COX5A, POMC, NFKB1, FDPS, STAT1, ARF5, GPX1, SLC9A3, NFIL3, KCNRG, PARP9,
RBM8A, LCMT2, IL2, IL22RA2, TPRG1L, SMAD2, F9, NOP2, A1BG, RNASE3, SLPI, NOX4, GPX5, SLC9A1, GPX4, DUOX2, KAT5, SSH1, IGF1, GABRB1, SNRPD2, STAT3, ADM, CYP1A1, HSPA1A,
MED19, INS, TOB1, THEM4, CALM3, CALM2, LVRN, PRF1, TAC1, CALM1, HAND2, TLR5, TIPARP, KLHL27, LPCAT2, FXYD1, IL18, SCNN1A, CD209, CCL4L2, MTCH2, CASR, BBS2, TRPV6, MIR146A,
DSPP, CKLF, CCL4L1, CAV1, LYZ, RAC3, PFDN4, MBTPS1, AKT1, NDUFS4, RAC1, CARD17P, TNFRSF1B, CYBRD1, HP, CR1, AMY2A, HPR, TIAM1, PARP1, CD59, MSMB, PXN

Gene set: adult respiratory distress syndrome
A respiratory failure that results from diffuse injury to the endothelium of the lung (as in sepsis, chest trauma, massive blood transfusion, aspiration of the gastric contents, or pneumonia) and is characterized by pulmonary edema with an abnormally high amount of protein in the edematous fluid and by difficult rapid breathing and hypoxemia. (Human Disease Ontology, DOID_11394)
